Set: Decreased Heart Rate (MP:0005333)
Species: Mus musculus
Database: Enrichr library KOMP2 Mouse Phenotypes 2022
Set type: genes associated with a phenotype
Resource: https://www.mousephenotype.org/

Genes (97):
- Lmtk2 (lemur tyrosine kinase 2)
- Spg11 (SPG11, spatacsin vesicle trafficking associated)
- Ubl7 (ubiquitin-like 7 (bone marrow stromal cell-derived))
- Prss55 (serine protease 55)
- Unc45a (unc-45 myosin chaperone A)
- Lamtor3 (late endosomal/lysosomal adaptor, MAPK and MTOR activator 3)
- Wsb2 (WD repeat and SOCS box-containing 2)
- Pex1 (peroxisomal biogenesis factor 1)
- Hcn1 (hyperpolarization activated cyclic nucleotide gated potassium channel 1)
- Tat (tyrosine aminotransferase)
- Oplah (5-oxoprolinase (ATP-hydrolysing))
- Trim55 (tripartite motif-containing 55)
- Il18r1 (interleukin 18 receptor 1)
- Wbp1l (WW domain binding protein 1 like)
- Trh (thyrotropin releasing hormone)
- Nfix (nuclear factor I/X)
- Tnfrsf17 (tumor necrosis factor receptor superfamily, member 17)
- Otud7a (OTU domain containing 7A)
- Dpp8 (dipeptidylpeptidase 8)
- Efcab14 (EF-hand calcium binding domain 14)
- Psors1c2 (psoriasis susceptibility 1 candidate 2 (human))
- Gabre (gamma-aminobutyric acid (GABA) A receptor, subunit epsilon)
- Gatm (glycine amidinotransferase (L-arginine:glycine amidinotransferase))
- Dmp1 (dentin matrix protein 1)
- Smarcc2 (SWI/SNF related BAF chromatin remodeling complex subunit C2)
- Ndufa6 (NADH:ubiquinone oxidoreductase subunit A6)
- Tmem60 (transmembrane protein 60)
- Ccr6 (C-C motif chemokine receptor 6)
- Insig2 (insulin induced gene 2)
- Dennd5b (DENN domain containing 5B)
- Chmp2b (charged multivesicular body protein 2B)
- Slc6a6 (solute carrier family 6 (neurotransmitter transporter, taurine), member 6)
- Ogn (osteoglycin)
- Asphd1 (aspartate beta-hydroxylase domain containing 1)
- Efhb (EF hand domain family, member B)
- Nutf2 (nuclear transport factor 2)
- Slc29a1 (solute carrier family 29 (nucleoside transporters), member 1)
- Bmp6 (bone morphogenetic protein 6)
- Six1 (sine oculis-related homeobox 1)
- Ldhal6b (lactate dehydrogenase A-like 6B)
- Scoc (short coiled-coil protein)
- Tex2 (testis expressed gene 2)
- Dzip1l (DAZ interacting protein 1-like)
- Cyp27a1 (cytochrome P450, family 27, subfamily a, polypeptide 1)
- Smo (smoothened, frizzled class receptor)
- Hells (helicase, lymphoid specific)
- Hcrt (hypocretin)
- Uhrf2 (ubiquitin-like, containing PHD and RING finger domains 2)
- Snx29 (sorting nexin 29)
- Scarb1 (scavenger receptor class B, member 1)
- Ptpn18 (protein tyrosine phosphatase, non-receptor type 18)
- Masp1 (MBL associated serine protease 1)
- Rest (RE1-silencing transcription factor)
- Mmaa (methylmalonic aciduria (cobalamin deficiency) type A)
- Got1 (glutamic-oxaloacetic transaminase 1, soluble)
- Ubap2l (ubiquitin-associated protein 2-like)
- Il33 (interleukin 33)
- Rab4a (RAB4A, member RAS oncogene family)
- Maged1 (MAGE family member D1)
- Ift81 (intraflagellar transport 81)
- Kcna7 (potassium voltage-gated channel, shaker-related subfamily, member 7)
- Lep (leptin)
- Rfc5 (replication factor C (activator 1) 5)
- Rab3gap2 (RAB3 GTPase activating protein subunit 2)
- Spa17 (sperm autoantigenic protein 17)
- Zbed6 (zinc finger, BED type containing 6)
- Spock1 (sparc/osteonectin, cwcv and kazal-like domains proteoglycan 1)
- Lcorl (ligand dependent nuclear receptor corepressor-like)
- Mindy2 (MINDY lysine 48 deubiquitinase 2)
- Cpa5 (carboxypeptidase A5)
- Atp8b1 (ATPase, class I, type 8B, member 1)
- Nav1 (neuron navigator 1)
- Arl5a (ADP-ribosylation factor-like 5A)
- Gabra2 (gamma-aminobutyric acid type A receptor subunit alpha 2)
- Cenpt (centromere protein T)
- Arv1 (ARV1 homolog, fatty acid homeostasis modulator)
- Arrdc2 (arrestin domain containing 2)
- Bbox1 (gamma-butyrobetaine hydroxylase 1)
- Tmem62 (transmembrane protein 62)
- Meis3 (Meis homeobox 3)
- Nadsyn1 (NAD synthetase 1)
- Ap4e1 (adaptor-related protein complex AP-4, epsilon 1)
- Ist1 (IST1 factor associated with ESCRT-III)
- Anapc7 (anaphase promoting complex subunit 7)
- Cand1 (cullin associated and neddylation disassociated 1)
- P4ha3 (procollagen-proline, 2-oxoglutarate 4-dioxygenase (proline 4-hydroxylase), alpha polypeptide III)
- Hipk3 (homeodomain interacting protein kinase 3)
- Dhrs4 (dehydrogenase/reductase 4)
- Tmem203 (transmembrane protein 203)
- Myo6 (myosin VI)
- Clock (clock circadian regulator)
- Pepd (peptidase D)
- Pla2g10 (phospholipase A2, group X)
- Ly6g6f (lymphocyte antigen 6 family member G6F)
- Ccdc28a (coiled-coil domain containing 28A)
- Afap1l2 (actin filament associated protein 1-like 2)
- Tfap4 (transcription factor AP4)
